Organism: Canis lupus familiaris
Source: Gene Ontology annotations
Aspect: molecular function
Evidence codes: IEA electronic annotation

Genes annotated directly: enables, IEA (4):
SLC28A3, SLC29A1, SLC29A2, SLC29A3

GO term: uridine transmembrane transporter activity
Enables the transfer of uridine, uracil riboside, from one side of a membrane to the other.
Identifier: GO:0015213
Parent terms: is a pyrimidine nucleoside transmembrane transporter activity
